microRNA set: regulation of fusion of sperm to egg plasma membrane (GO:0043012)
Species: Homo sapiens
Database: miEAA, GO Annotations indirect mature

microRNAs (28):
- hsa-miR-181a-2-3p
- hsa-miR-204-5p
- hsa-miR-205-5p
- hsa-miR-211-5p
- hsa-miR-2355-3p
- hsa-miR-3616-3p
- hsa-miR-3713
- hsa-miR-3912-5p
- hsa-miR-4289
- hsa-miR-4446-5p
- hsa-miR-4464
- hsa-miR-4646-3p
- hsa-miR-4668-3p
- hsa-miR-4711-3p
- hsa-miR-4748
- hsa-miR-4755-5p
- hsa-miR-5006-3p
- hsa-miR-500a-5p
- hsa-miR-501-5p
- hsa-miR-5087
- hsa-miR-623
- hsa-miR-6509-3p
- hsa-miR-6740-3p
- hsa-miR-6769a-3p
- hsa-miR-6832-3p
- hsa-miR-7977
- hsa-miR-8063
- hsa-miR-892a
